FOXJ2 (forkhead box J2)
Homo sapiens, GTRD 20.06

Method: at least one ChIP-seq meta-cluster of the factor in the promoter, -1000 to +100 bp from the transcription start site

Bound genes (672):
DUSP10, H4C8, ZNF511, ZDHHC14, EFCAB11, MAK, MTX1, TAPBP, KCND2, CDH23, LOC105372132, LINC02734, SSBP1, ZNF474, CBX8, PES1, DYRK1B, ARMC2, ATP6V0D2, SLC25A14, STK32C, GET3, LINC02369, ENSG00000283452, CLPB,
NCOA5, UPRT, GNL1, DAZAP1, GALK2, DSTYK, OAZ2, ZNF324, LOC127814295, AQP10, RSPH4A, SFR1, DRC9, DYRK1A, UBE2Z, PHKG1, C19orf44, PRECSIT, LRRC71, CCDC157, DDX49, ATP13A4, RBM23, CFAP210, ENSG00000231170,
CYTH2, TGIF1, CCDC191, UBL7-DT, ZFP36L1, RIBC1, ARG2, ZNF510, RSRC1, AL691403.2, ZNF473-AS1, LOC102723413, ZNF487, PDE4C, JMJD1C, NUF2, BRMS1, ENSG00000279257, RFC5, LINC02418, MOK, DYNLT4, ENSG00000240050, UBL7, STAG2,
AC010327.5, ZNF3, CFAP96, CFAP43, RRM2B, STAT6, IFT56, WHRN, SELENOP, SARAF, PANK4, C17orf100, HECTD1, DNAI4, AP000936.1, PBX1-AS1, LOC124903852, LOC105379327, ENSG00000267712, C10orf113, PHF8, CFDP1, ARID4B, RPL35A, RN7SL632P,
PPP1R15B, ENSG00000253013, ENSG00000280431, TTLL5, EFHC1, FHL1, AC044849.1, LINC02532, PMFBP1, GART, THBS3, FAM13A, MBTPS2, MAPRE3, TENT5C-DT, AP001267.4, SUN2, ENSG00000280187, OTUD5, ADTRP, GAL3ST4, FLJ33534, ENSG00000262651, LRRC27, AC090559.2,
EEF1A1P23, NOD2, HNRNPF, NKAPP1, MIER1, ENSG00000274934, KNCN, AC123595.2, DSE, GABARAPL1, AL365436.2, AKT1S1, TMEM139, FOSB, MDH1, ALDH1A2, ZNF473, AP001437.1, PEX3, TFAP4, CNIH2, LINC02288, P4HB, CFAP58-DT, FGR,
VRK3, ETV1, NR4A2, MLF1-DT, TEKT1, AZI2, CFAP141, NLK, ENSG00000228288, AL161937.1, USP2, FMR1, Y_RNA, ENSG00000283156, PIK3CA, STXBP5-AS1, ENSG00000267751, ZBTB20-AS5, ENSG00000268230, EPHB6, CFAP276, ZNF497, CBX5, ARID4A, FAM76A,
CIMAP1C, SDHC, UBXN10, PSMA3-AS1, HIBADH, CENPH, VTA1, PIM1, CFAP126, ZNF585A, CITED2, ENSG00000235945, GGPS1, MRPS14, AACS, MIR7-3, PPP2R3C, TLCD3B, TIMM44, FAM229B, ENSG00000115239, MIR3189, SLC6A12, SLC60A2-DT, AC098934.4,
NEK11, DYNC1I2, ENSG00000279758, WDR46, RPS17P6, UFSP2, PIBF1, TIPARP, ENSG00000224579, MARCHF8, TMED10, LEMD2, DNAL4, MIR3188, DRC8, CFAP69, BCO2, ARL4A, CCDC91, YTHDC1, USP49, SLC16A1, BSG, IPO13, ENSG00000004866,
ZNF165, HIPK1, RFX3, PPP1R3E, USP2-AS1, TOR1A, CNNM3, IQGAP2, RNA5SP60, CFAP54, NRP2, CRPPA-AS1, GTF2IRD1P1, MRPS21, DYNLT1, BABAM1, NRM, DNAI7, CIC, TXNIP, ERICH6, DHX40, CFAP107, RMND5A, MYADM,
MIR7-3HG, ENSG00000252211, DRC7, ENSG00000237525, ZNF37BP, SPAG1, ENSG00000225216, TUFT1, OTOS, CABIN1, ENSG00000283563, NUDT13, THADA, ENSG00000249572, NCOR2, ZFP36L2, ETFRF1, TCEA2, ACYP1, RGL2, OPA1, PPOX, TFAM, CHST11, AC083843.2,
CETN2, TBC1D17, IFRD2, RERE, DYRK3, NUDCD1, ZFR, RGS5, FEM1A, TMEM67, ENSG00000249262, RARA, ZNF395, NOP14, ENSG00000232104, YIPF4, AC123912.2, DRC3, TARS1, RPRD1B, ALDOA, ECT2, ZNF837, EMC3, RPL23AP79,
TAGLN2, NDRG4, KAZN, DNALI1, TUBB4B, LOC107984948, FAM185A, FAM227B, CLCN3, GEMIN6, PPIL6, HBP1, SIAE, C2CD2L, TPPP3, ZBTB35, ENSG00000274086, AC084871.1, ASB7, SYNE2, CIMIP6, QTRT2, NDUFA2, CMTM6, ENSG00000258790,
MLXIPL, DTWD1, PPP1R15A, PCGF5, HMGB1P33, AL590822.1, WDPCP, ENY2, IGHV3-35, PFDN6, TBC1D16, CATIP, ENSG00000267360, ZSCAN18, LAMTOR2, TTC7B-AS1, AL392086.1, TMEM115, KLF2-DT, ENSG00000228242, HM13, ARRDC3, TTC41P, RPL17P41, CALR3,
MVB12A, TRAM1, ENSG00000259687, EIF2D, YJU2, ENSG00000268173, SLC38A2, DNAJC16, ZSCAN31, TMEM212, RPGR, HSP90B1, ENSG00000280247, ENSG00000204060, CBLL1, KLF4, ARRDC3-AS1, ENSG00000213160, AC005523.1, AC013472.2, DNAH7, IFT122, EFHD2, AP2S1, SETD5,
ZC3H10, YLPM1, ADAT2, LINC01275, CREB5, DHX8, ENSG00000206145, TUBE1, TOM1L2, ENSG00000243280, LYPLA2, DYRK2, PPAN, AKNA, LINC02265, NFE2, MZF1, MIR132, KLHL24, PQBP1, CTU1, VTRNA1-2, CFAP58, EFHB, RRP12,
LINS1, NFIA, TDP1, ZNF475, LMNA, DCAF6, NSFL1C, GIHCG, CREBL2, ZC2HC1C, GET1, LINC02863, MKRN3, RBM45, STAP2, RFX2, EVI5, L3MBTL2, PIGL, RNU6-218P, IDS, SF3A1, SIK3, HTR5A, AC100830.2,
ENSG00000280347, ING3, CFAP99, FPGT, KLF2, LACTB2-AS1, ENSG00000269307, ZNF585B, EHD1, ILF3, RASSF4, ARMC3, MED25, AL450468.2, ANKRD42-DT, CENPF, SMPD2, MBTPS1, FAM8A1, INTS1, MPND, FAAP20, MYL3, GOLGB1, CSF1,
MNS1, GSE1, MLF1, MLLT1, CC2D2A, KLF13, SPA17, BDP1, LRRC23, SPNS1, CCDC40, TACO1, SNX29, FPGT-TNNI3K, NUBPL, SIRT1, KCNRG, ARMH4, FUZ, RABGAP1L, ELAPOR1, WBP2, KLHL18, NPIPB2, NFATC2,
YWHAE, CFAP298, KIZ, GRK4, PER1, YBX3, DNAI3, ENSG00000259053, LINC01126, ZCWPW2, WBP1, KIF9, ENSG00000259467, ASTE1, TENT5C, SPAG8, FAM81B, SRFBP1, TNFAIP1, AC009303.3, VPS26BP1, SNHG27, PRKN, RPS6KA5, PIK3R2,
MRPL24, DUS3L, MAFK, TIMM17B, ENSG00000223546, SLEAR, CHRNA7, PIP4P1, IRF2BPL, SMC1A, ILF3-DT, KPNA6, CYB5R4, COPE, ENSG00000259304, NBAS, ZSWIM8, LCORL, NUP62CL, ARHGAP25, PIK3CA-DT, ZDHHC1, CDKL1, ENSG00000269145, ENSG00000230258,
IFT20, ERG28, RPS17P7, LRGUK, AF127936.1, FAM227A, ENSG00000253981, SUMO3, CFAP45, SLC44A1, CPN2, PSTPIP2, RNU6-107P, MIR4766, CFAP298-TCP10L, SLC60A2, RNF157-AS1, ARHGAP4, JUND, STAU2, MINDY1, ESYT1, MBD4, CAMK2D, NAA20,
TSPYL1, BMAL1, ENSG00000257155, DDX23, CLMP, WDR77, MIR4259, HSF1, CASP9, HNRNPUL1, PPAN-P2RY11, PRUNE1, CIMIP5, ENSG00000237054, UBE2O, PCSK6-AS1, SNRPE, MAML3, LINC02577, RN7SL813P, ASMER1, ENSG00000260018, IL5RA, SUN1, MIR4290HG,
TXNDC11, AF111167.1, PHOSPHO2, CRISP1, INTS9, AC079031.1, CBY1, FBXO32, COPS2, ZNF584, MPC2, CDK12, SAMSN1-AS1, MED31, SPINK4, EFHC2, ST18, LOC100421775, ATXN7L3B, KIF27, ENSG00000258380, Z82244.2, CIMAP3, CCDC174, LINC00970,
ADGRG1, PRORP, HMBOX1, PCSK6, SRSF7, PTCH1, PLEKHF2, GDF15, ZFYVE28, ERCC1, ENSG00000279430, MBOAT4, UBXN11, KRT8, ZMYND10, AC022364.1, ENSG00000213091, ENSG00000237643, UACA, CRTC2, STRA6, ISYNA1, TOR2A, RNU5E-1, FGGY,
SLC22A11, ZBBX, NKAP, ERICH6-AS1, TCEANC, RFX1, PRR3, ZNF440, C5AR1, PACRG, AC022146.2, FOXJ1, ZNF350, HMGB3P29, STRIP1, DDX3X, TCP11L2, LUCAT1, OSR2, LRRC74B, ENSG00000267319, ANKRD42, GNAS, IK, AC012615.4,
DIS3, AC022098.4, SF3B5, WEE2-AS1, TREX1, GOLGA5, NSDHL, LINC01876, MAP4K3, PPP1R12C, UBQLN4, LRRIQ3, CLGN, CRIP2, TBL1X, NUPR1, ERLEC1, DUSP16, DNAAF6, FMR1-AS1, ENSG00000261067, ACTR3C
